microRNA set: negative regulation of cell fate commitment
Species: Homo sapiens
Database: miEAA, miRPathDB GO Biological process mature

microRNAs (2):
- hsa-miR-128-1-5p
- hsa-miR-29a-3p
